Organism: Xenopus tropicalis
Source: Alliance of Genome Resources disease annotations
Evidence codes: IEA electronic annotation

Associated genes (8):
- rnf43 (ring finger protein 43): implicated via orthology, IEA based on RNF43 (Hsa)
- ihh (indian hedgehog): marker via orthology, IEA based on IHH (Hsa)
- mutyh (mutY DNA glycosylase): implicated via orthology, IEA based on MUTYH (Hsa)
- csnk1e (casein kinase 1 epsilon): implicated via orthology, IEA based on HRR25 (Sce)
- axin2 (axin 2): marker via orthology, IEA based on AXIN2 (Hsa)
- csnk1d (casein kinase 1 delta): implicated via orthology, IEA based on HRR25 (Sce)
- apc: implicated via orthology, IEA based on Apc (Mmu), Apc (Rno)
- plcg1 (phospholipase C gamma 1): marker via orthology, IEA based on PLCG1 (Hsa)

Further genes annotated to more specific terms (4):
- apc2 (adenomatosis polyposis coli 2)
- bmpr1a (bone morphogenetic protein receptor type 1A)
- msh3 (mutS homolog 3)
- nthl1 (nth-like DNA glycosylase 1)

Disease: familial adenomatous polyposis
An intestinal disease that is characterized by predisposition to colon cancer.
Identifier: DOID:0050424
Synonyms: adenomatous colonic polyposis; adenomatous intestinal polyposis; adenomatous polyposis coli; Adenomatous Polyposis Colus; Adenomatous Polyposis of the Colon; APC
Parent terms: is a autosomal genetic disease; is a Cronkhite-Canada syndrome; is a Adenomatous Polyps; is a Hereditary Neoplastic Syndromes; is a Colorectal Neoplasms
Child terms with annotated genes: familial adenomatous polyposis 1 (2); familial adenomatous polyposis 2 (1); familial adenomatous polyposis 3 (1); familial adenomatous polyposis 4 (1); hereditary desmoid disease (1); hereditary mixed polyposis syndrome (1)
